Organism: Candidozyma auris
Source: Gene Ontology annotations
Aspect: molecular function
Evidence codes: IEA electronic annotation

Genes annotated directly (1):
- B9J08_000693: enables, IEA

GO term: nuclear export signal receptor activity
Combining with a nuclear export signal (NES) on a cargo to be transported, to mediate transport of a the cargo through the nuclear pore, from the nuclear lumen to the cytoplasm. The cargo can be either a RNA or a protein.
Identifier: GO:0005049
Synonyms: NES receptor
Parent terms: is a nucleocytoplasmic carrier activity
